microRNA set: amino acid transmembrane transport (GO:0003333)
Species: Mus musculus
Database: miEAA, GO Annotations indirect mature

microRNAs (52):
- mmu-miR-342-3p
- mmu-miR-136-5p
- mmu-miR-3089-5p
- mmu-miR-669c-3p
- mmu-miR-2136
- mmu-miR-129-5p
- mmu-miR-181a-5p
- mmu-miR-297b-3p
- mmu-miR-362-3p
- mmu-miR-466i-3p
- mmu-miR-1949
- mmu-miR-467f
- mmu-miR-301b-3p
- mmu-miR-1892
- mmu-miR-3095-3p
- mmu-miR-466f-3p
- mmu-miR-760-5p
- mmu-miR-489-3p
- mmu-miR-669m-3p
- mmu-miR-410-3p
- mmu-miR-466n-3p
- mmu-miR-30e-5p
- mmu-miR-26a-5p
- mmu-miR-5135
- mmu-miR-329-3p
- mmu-miR-19b-3p
- mmu-miR-34b-5p
- mmu-miR-425-5p
- mmu-miR-377-3p
- mmu-miR-1264-3p
- mmu-miR-511-3p
- mmu-miR-1195
- mmu-miR-7b-5p
- mmu-miR-344e-3p
- mmu-miR-124-3p
- mmu-miR-467g
- mmu-miR-466l-3p
- mmu-miR-450b-5p
- mmu-miR-692
- mmu-miR-15a-5p
- mmu-miR-1903
- mmu-miR-878-3p
- mmu-miR-9-5p
- mmu-miR-694
- mmu-miR-1938
- mmu-miR-340-5p
- mmu-miR-344d-3p
- mmu-miR-466d-3p
- mmu-miR-466e-3p
- mmu-miR-804
- mmu-miR-466a-3p
- mmu-miR-466q
